WP313 Signaling of Hepatocyte Growth Factor Receptor
Homo sapiens, miEAA, miRWalk Pathways mature

microRNAs (115):
- hsa-miR-15a-5p
- hsa-miR-518b
- hsa-let-7c-5p
- hsa-miR-106b-5p
- hsa-miR-181b-5p
- hsa-miR-489-3p
- hsa-miR-337-3p
- hsa-miR-26b-5p
- hsa-miR-433-3p
- hsa-miR-193b-5p
- hsa-miR-30a-5p
- hsa-miR-20a-5p
- hsa-miR-100-5p
- hsa-miR-141-3p
- hsa-miR-122-5p
- hsa-mir-106a
- hsa-miR-32-5p
- hsa-miR-138-5p
- hsa-let-7e-5p
- hsa-miR-155-5p
- hsa-miR-145-5p
- hsa-miR-15b-5p
- hsa-miR-132-3p
- hsa-miR-375-3p
- hsa-miR-7-5p
- hsa-miR-148b-3p
- hsa-miR-222-3p
- hsa-miR-218-5p
- hsa-miR-519c-3p
- hsa-miR-23a-3p
- hsa-miR-28-5p
- hsa-miR-98-5p
- hsa-miR-26a-5p
- hsa-let-7b-5p
- hsa-miR-1260b
- hsa-miR-221-3p
- hsa-miR-25-3p
- hsa-miR-9-3p
- hsa-miR-126-3p
- hsa-miR-125a-5p
- hsa-miR-320a-3p
- hsa-miR-149-5p
- hsa-mir-106b
- hsa-miR-199a-3p
- hsa-miR-342-3p
- hsa-miR-296-3p
- hsa-miR-193a-3p
- hsa-miR-421
- hsa-miR-425-5p
- hsa-miR-186-5p
- hsa-miR-497-5p
- hsa-miR-16-5p
- hsa-miR-483-5p
- hsa-miR-17-5p
- hsa-miR-19b-3p
- hsa-miR-128-3p
- hsa-miR-10a-5p
- hsa-miR-216a-5p
- hsa-miR-140-3p
- hsa-miR-181d-5p
- hsa-miR-339-5p
- hsa-miR-93-5p
- hsa-miR-29a-3p
- hsa-miR-320b
- hsa-miR-130b-5p
- hsa-miR-124-3p
- hsa-miR-215-5p
- hsa-miR-106b-3p
- hsa-miR-92b-3p
- hsa-miR-877-5p
- hsa-miR-31-5p
- hsa-miR-423-3p
- hsa-let-7a-5p
- hsa-miR-205-5p
- hsa-miR-93-3p
- hsa-miR-335-5p
- hsa-miR-183-5p
- hsa-miR-424-5p
- hsa-miR-139-5p
- hsa-miR-107
- hsa-miR-18a-5p
- hsa-miR-193b-3p
- hsa-miR-27b-3p
- hsa-miR-137-3p
- hsa-miR-21-5p
- hsa-miR-125b-5p
- hsa-miR-217-5p
- hsa-miR-129-1-3p
- hsa-miR-519a-3p
- hsa-miR-19a-3p
- hsa-miR-30c-5p
- hsa-miR-181a-5p
- hsa-miR-378a-3p
- hsa-miR-769-5p
- hsa-miR-766-3p
- hsa-miR-29c-3p
- hsa-miR-22-3p
- hsa-miR-494-3p
- hsa-miR-20b-5p
- hsa-miR-103a-3p
- hsa-miR-29b-3p
- hsa-miR-143-3p
- hsa-miR-615-3p
- hsa-miR-423-5p
- hsa-miR-377-3p
- hsa-miR-101-3p
- hsa-miR-214-3p
- hsa-miR-34a-5p
- hsa-miR-23b-3p
- hsa-miR-192-5p
- hsa-miR-519d-3p
- hsa-miR-144-3p
- hsa-miR-1-3p
- hsa-miR-92a-3p
- hsa-miR-33a-5p
